Organism: Homo sapiens
Source: Enrichr library Rummagene transcription factors
Set type: gene sets mined from supplementary tables of open-access papers
Resource: https://rummagene.com/

Genes (48):
- AP2M1 (adaptor related protein complex 2 subunit mu 1)
- ARF4 (ARF GTPase 4)
- B3GAT3 (beta-1,3-glucuronyltransferase 3)
- CALM3 (calmodulin 3)
- CHST3 (carbohydrate sulfotransferase 3)
- COL8A2 (collagen type VIII alpha 2 chain)
- CSE1L (chromosome segregation 1 like)
- CTNNA1 (catenin alpha 1)
- CXXC1 (CXXC finger protein 1)
- DDX24 (DEAD-box helicase 24)
- DMWD (DM1 locus, WD repeat containing)
- DYNLL1 (dynein light chain LC8-type 1)
- E2F1 (E2F transcription factor 1)
- ECH1 (enoyl-CoA hydratase 1)
- EIF1AX (eukaryotic translation initiation factor 1A X-linked)
- EIF1AY (eukaryotic translation initiation factor 1A Y-linked)
- EXOSC4 (exosome component 4)
- FAM120A (family with sequence similarity 120 member A)
- FAM89B (family with sequence similarity 89 member B)
- FKBP1A (FKBP prolyl isomerase 1A)
- FKBP1C (FKBP prolyl isomerase family member 1C)
- GABARAP (GABA type A receptor-associated protein)
- GOLGB1 (golgin B1)
- HDLBP (high density lipoprotein binding protein)
- HINT1 (histidine triad nucleotide binding protein 1)
- HSPA1A (heat shock protein family A (Hsp70) member 1A)
- ING4 (inhibitor of growth family member 4)
- LDLRAP1 (low density lipoprotein receptor adaptor protein 1)
- NCOR1 (nuclear receptor corepressor 1)
- PGK1 (phosphoglycerate kinase 1)
- PLD1 (phospholipase D1)
- PSMF1 (proteasome inhibitor subunit 1)
- PTP4A1 (protein tyrosine phosphatase 4A1)
- RAB11A (RAB11A, member RAS oncogene family)
- RBBP7 (RB binding protein 7, chromatin remodeling factor)
- RIPOR1 (RHO family interacting cell polarization regulator 1)
- S100A11 (S100 calcium binding protein A11)
- SBF1 (SET binding factor 1)
- SGSM2 (small G protein signaling modulator 2)
- SMARCC1 (SWI/SNF related BAF chromatin remodeling complex subunit C1)
- SSRP1 (structure specific recognition protein 1)
- TRIM28 (tripartite motif containing 28)
- UBE2D3 (ubiquitin conjugating enzyme E2 D3)
- USP22 (ubiquitin specific peptidase 22)
- WDTC1 (WD and tetratricopeptide repeats 1)
- XRCC6 (X-ray repair cross complementing 6)
- YWHAZ (tyrosine 3-monooxygenase/tryptophan 5-monooxygenase activation protein zeta)
- ZGPAT (zinc finger CCCH-type and G-patch domain containing)

Set: PMC5421758-pone.0177058.s001.docx-0-STAT1 STAT1
Study: PMC5421758
